positive regulation of transport (GO:0051050)
Saccharomyces cerevisiae, YeastEnrichr library GO Biological Process 2018

Set type: genes annotated to a Gene Ontology biological process

Genes (10):
- RGC1 (Rgc1p)
- FKS1 (1,3-beta-D-glucan synthase)
- CLC1 (clathrin light chain CLC1)
- RHO1 (Rho family GTPase RHO1)
- SEC1 (Sec1p)
- ROM2 (Rho family guanine nucleotide exchange factor ROM2)
- TOR2 (phosphatidylinositol kinase-related protein kinase TOR2)
- RSP5 (NEDD4 family E3 ubiquitin-protein ligase)
- ASK10 (Ask10p)
- SLG1 (Slg1p)
